Organism: Homo sapiens
Source: Alliance of Genome Resources disease annotations
Evidence codes: IAGP association of genotype and phenotype

Associated genes (1):
- TLR8 (toll like receptor 8): implicated, IAGP

Disease: immunodeficiency 98
A combined T cell and B cell immunodeficiency that is characterized by recurrent infections associated with lymphoproliferation and autoinflammation in the first decade of life and that has material basis in hemizygous mutation in the TLR8 gene on chromosome Xp22.
Identifier: DOID:0061068
Synonyms: IMD98; inflammation, neutropenia, bone marrow failure, and lymphoproliferation caused by TLR8; INFLTR8; X-linked immunodeficiency 98 with autoinflammation
Parent terms: is a X-linked recessive disease; is a combined T cell and B cell immunodeficiency; is a Hereditary Autoinflammatory Diseases
